Glycosaminoglycan biosynthesis - heparan sulfate / heparin
Homo sapiens, miEAA, miRPathDB KEGG mature

microRNAs (4):
- hsa-miR-134-3p
- hsa-miR-152-3p
- hsa-miR-7114-5p
- hsa-miR-941
